Organism: Homo sapiens
Source: Harmonizome dataset COSMIC Cell Line Gene CNV Profiles
Set type: cell line
Association: gene-cell line associations by copy number variation of gene across cell lines
Measurement: copy number variation by microarray

High copy number (3):
- MIR548AQ (microRNA 548aq)
- MIR548I4 (microRNA 548i-4)
- MIR548AR (microRNA 548ar)

Gene set: A2058
Human skin melanoma cell line, established from a 43 years adult caucasian male. (BRENDA Tissue and Enzyme Source Ontology, BTO_0002975)
